Organism: Caenorhabditis elegans
Source: Alliance of Genome Resources curated wild-type expression

Genes expressed here (3):
- fkh-2 (Forkhead box protein fkh-2): (Nematoda Life Stage, in situ reporter) PMID:11044397
- hlh-1 (Myoblast determination protein 1 homolog): (Nematoda Life Stage, RNA in situ) PMID:7607073
- pha-1 (F-box domain-containing protein;FTH domain-containing protein): (Nematoda Life Stage, in situ reporter) PMID:7607088

Structure: Dappap
Embryonic cell of pedigree Dappap.
Identifier: WBbt:0006320
Parent terms: is a body wall muscle cell from D lineage; is a embryonic cell; is a DML muscle
